lactosylceramide biosynthetic process (GO:0001572)
Mus musculus, miEAA, GO Annotations indirect mature

microRNAs (26):
mmu-miR-3471, mmu-miR-466e-5p, mmu-miR-466l-5p, mmu-miR-466h-5p, mmu-miR-15a-5p, mmu-miR-218-5p, mmu-miR-3110-5p, mmu-miR-301b-3p, mmu-miR-466i-5p, mmu-miR-669m-5p, mmu-miR-466a-5p, mmu-miR-1971, mmu-miR-466d-5p, mmu-miR-466i-3p, mmu-miR-466m-5p, mmu-miR-466j, mmu-miR-466k, mmu-miR-181a-5p, mmu-miR-297a-5p, mmu-miR-1981-5p, mmu-miR-466p-5p, mmu-miR-1187, mmu-miR-30e-5p, mmu-miR-466n-5p, mmu-miR-5125,
mmu-miR-19b-3p
